GO term: cell junction assembly
Species: Danio rerio
Database: Gene Ontology annotations
Description: A cellular process that results in the aggregation, arrangement and bonding together of a set of components to form a cell junction.
Identifier: GO:0034329
Parent terms: is a cellular component assembly; is a cell junction organization
Child terms with annotated genes: cell-cell junction assembly (38); cell-substrate junction assembly (3); synapse assembly (47)
Aspect: biological process
Evidence codes: IEA electronic annotation

Genes annotated directly (2):
- tln2a (talin 2a): involved in, IEA
- tln2b (talin 2b): involved in, IEA

Further genes annotated to more specific terms (86):
nlgn2a plxna2 cdh28 bdnf nrxn1a plxnc1 gabra2a nlgn3b fn1a vwa1 gabra1 cdh26.1 cdh1 cdhr5b get3 si:ch211-250n8.1 magi2a nrxn3a gabrb2b nrxn3b nrxn1b chodl inf2 nlgn4xa cdh12a
plxna3 gabrg1 dsc2l bsnb nbeaa heg1 gabra5 rab13 cdh24a gabra6a cdhr5-rs gjd2b cldn5b gars1 llgl2 lrrc4.1 cdhr5a cldn19 pclob cdh12b sdk1a efhc2 cdh2 cdh8 gabra6b
cdh5 nlgn3a popdc1 plxnb3 cdh7a plxnb1a patj marveld2a clstn3 plxna4 oclna zdhhc2 kirrel3b slc39a9 cdh24b ccm2 si:ch73-61d6.3 dsg2.1 marveld2b nphs1 lsr smn1 tjp1b fbxo45 lrrc4.2
plxna1a cldn28 cdh15 znf703 plecb ctbp2l npas4a dok7b oclnb ctbp2a sdk2b
